GO term: glial cell projection elongation
Species: Bos taurus
Database: Gene Ontology annotations
Description: The process of creating an elongation or projection from a glial cell.
Identifier: GO:0106091
Parent terms: is a cell projection morphogenesis; part of glial cell development
Aspect: biological process
Evidence codes: IEA electronic annotation

Genes annotated directly (1):
- ANO1 (anoctamin 1): involved in, IEA
